# appendicular skeleton (part 2 of 2)

Organism: Mus musculus
Source: Alliance of Genome Resources curated wild-type expression
Aspect: anatomical structure
Further genes annotated only to more specific terms: 1303

Genes expressed here, continued:
- Mageh1: (TS22, RNA in situ) PMID:14681479
- Man1a: (TS22, RNA in situ) PMID:14681479
- Man2b1: (TS22, RNA in situ) PMID:14681479
- Map2k2: (TS22, RNA in situ) PMID:14681479
- Map2k6: (TS22, RNA in situ) PMID:14681479
- Map3k12: (TS22, RNA in situ) PMID:14681479
- Map3k14: (TS22, RNA in situ) PMID:14681479
- Map3k2: (TS22, RNA in situ) PMID:14681479
- Map3k5: (TS22, RNA in situ) PMID:14681479
- Mapk1: (TS22, RNA in situ) PMID:14681479
- Mapk3: (TS22, RNA in situ) PMID:14681479
- Mapk6: (TS22, RNA in situ) PMID:14681479
- Mapk8ip2: (TS22, RNA in situ) PMID:14681479
- Mccc1 (methylcrotonoyl-Coenzyme A carboxylase 1 (alpha)): (TS22, RNA in situ) PMID:14681479
- Mdh1: (TS22, RNA in situ) PMID:14681479
- Mdh2: (TS22, RNA in situ) PMID:14681479
- Me2: (TS22, RNA in situ) PMID:14681479
- Me3: (TS22, RNA in situ) PMID:14681479
- Mecom: (TS22, RNA in situ) PMID:14681479
- Melk (maternal embryonic leucine zipper kinase): (TS22, RNA in situ) PMID:14681479
- Mettl2: (TS22, RNA in situ) PMID:14681479
- Mgat2 (mannoside acetylglucosaminyltransferase 2): (TS22, RNA in situ) PMID:14681479
- Mgp: (TS22, RNA in situ) PMID:14681479
- Mif: (TS22, RNA in situ) PMID:14681479
- Mpo: (TS22, RNA in situ) PMID:14681479
- Mthfd2: (TS22, RNA in situ) PMID:14681479
- Mtpn: (TS22, RNA in situ) PMID:14681479
- Mupc: (TS22, RNA in situ) PMID:14681479
- Mvk: (TS22, RNA in situ) PMID:14681479
- Mxd1: (TS22, RNA in situ) PMID:14681479
- Myb: (TS22, RNA in situ) PMID:14681479
- Mybpc3: (TS22, RNA in situ) PMID:14681479
- Myod1: (TS22, RNA in situ) PMID:14681479
- Myom1: (TS22, RNA in situ) PMID:14681479
- Naga: (TS22, RNA in situ) PMID:14681479
- Ncf1: (TS22, RNA in situ) PMID:14681479
- Ndel1: (TS22, RNA in situ) PMID:14681479
- Ndufa12 (NADH:ubiquinone oxidoreductase subunit A12): (TS22, RNA in situ) PMID:14681479
- Ndufa2: (TS22, RNA in situ) PMID:14681479
- Ndufb3: (TS22, RNA in situ) PMID:14681479
- Ndufs4: (TS22, RNA in situ) PMID:14681479
- Ndufs6: (TS22, RNA in situ) PMID:14681479
- Ndufv2: (TS22, RNA in situ) PMID:14681479
- Negr1: (TS22, RNA in situ) PMID:14681479
- Nek6: (TS22, RNA in situ) PMID:14681479
- Nek7: (TS22, RNA in situ) PMID:14681479
- Neurod6: (TS22, RNA in situ) PMID:14681479; (TS22, RNA in situ) PMID:17953485
- Neurog1: (TS22, RNA in situ) PMID:17953485
- Nf2: (TS22, RNA in situ) PMID:14681479
- Nfe2l2: (TS22, RNA in situ) PMID:14681479
- Nfix: (TS22, RNA in situ) PMID:14681479
- Nkain4: (TS22, RNA in situ) PMID:14681479
- Nkx2-1: (TS22, RNA in situ) PMID:14681479
- Nkx2-4 (NK2 homeobox 4): (TS22, RNA in situ) PMID:14681479
- Nos1 (nitric oxide synthase 1, neuronal): (TS22, RNA in situ) PMID:14681479
- Npepps: (TS22, RNA in situ) PMID:14681479
- Npr2: (TS22, RNA in situ) PMID:14681479
- Nr0b1: (TS22, RNA in situ) PMID:14681479
- Nr2e1: (TS22, RNA in situ) PMID:14681479; (TS22, RNA in situ) PMID:17953485
- Nr2f6: (TS22, RNA in situ) PMID:14681479
- Nr4a2: (TS22, RNA in situ) PMID:14681479
- Nrtn: (TS22, RNA in situ) PMID:14681479
- Nt5e: (TS22, RNA in situ) PMID:14681479
- Ntan1: (TS22, RNA in situ) PMID:14681479
- Ntm: (TS22, RNA in situ) PMID:14681479
- Nudc: (TS22, RNA in situ) PMID:14681479
- Oat: (TS22, RNA in situ) PMID:14681479
- Odc1: (TS22, RNA in situ) PMID:14681479
- Ogdh: (TS22, RNA in situ) PMID:14681479
- Ooep: (TS22, RNA in situ) PMID:14681479
- Optn: (TS22, RNA in situ) PMID:17953485; (TS22, RNA in situ) PMID:14681479
- Otp: (TS22, RNA in situ) PMID:14681479
- Otx1: (TS22, RNA in situ) PMID:14681479; (TS22, RNA in situ) PMID:17953485
- Otx2: (TS22, RNA in situ) PMID:14681479
- Oxct2b: (TS22, RNA in situ) PMID:14681479
- P3h4: (TS22, RNA in situ) PMID:14681479
- P4ha1: (TS22, RNA in situ) PMID:14681479
- P4ha2: (TS22, RNA in situ) PMID:14681479
- P4ha3: (TS22, RNA in situ) PMID:14681479
- Pak1 (p21 (RAC1) activated kinase 1): (TS22, RNA in situ) PMID:14681479
- Papola: (TS22, RNA in situ) PMID:14681479
- Papss1: (TS22, RNA in situ) PMID:14681479
- Papss2: (TS22, RNA in situ) PMID:14681479
- Parva: (TS22, RNA in situ) PMID:14681479
- Pax6: (TS22, RNA in situ) PMID:17953485
- Pax7 (paired box 7): (TS22, RNA in situ) PMID:17953485; (TS22, RNA in situ) PMID:14681479
- Pbk: (TS22, RNA in situ) PMID:14681479
- Pcdha: (TS22, RNA in situ) PMID:14681479
- Pcp4: (TS22, RNA in situ) PMID:14681479
- Pcsk1n: (TS22, RNA in situ) PMID:14681479
- Pde4d: (TS22, RNA in situ) PMID:14681479
- Pde6d: (TS22, RNA in situ) PMID:14681479
- Pde8a: (TS22, RNA in situ) PMID:14681479
- Pdgfra: (TS22, RNA in situ) PMID:14681479
- Pdk1: (TS22, RNA in situ) PMID:14681479
- Pdk3: (TS22, RNA in situ) PMID:14681479
- Penk: (TS22, RNA in situ) PMID:14681479
- Pex14: (TS22, RNA in situ) PMID:14681479
- Pfkl (phosphofructokinase, liver, B-type): (TS22, RNA in situ) PMID:14681479
- Pfkm: (TS22, RNA in situ) PMID:14681479
- Pfkp: (TS22, RNA in situ) PMID:14681479
- Pgam1: (TS22, RNA in situ) PMID:14681479
- Pgam2: (TS22, RNA in situ) PMID:14681479
- Pgk1: (TS22, RNA in situ) PMID:14681479
- Pgrmc1: (TS22, RNA in situ) PMID:14681479
- Phospho1 (phosphatase, orphan 1): (TS22, RNA in situ) PMID:14681479
- Phox2a: (TS22, RNA in situ) PMID:14681479
- Pik3c2b: (TS22, RNA in situ) PMID:14681479
- Pik3c3: (TS22, RNA in situ) PMID:14681479
- Pikfyve (phosphoinositide kinase, FYVE type zinc finger containing): (TS22, RNA in situ) PMID:14681479
- Pip4k2a (phosphatidylinositol-5-phosphate 4-kinase, type II, alpha): (TS22, RNA in situ) PMID:14681479
- Pip5k1a: (TS22, RNA in situ) PMID:14681479
- Pitx1: (TS22, RNA in situ) PMID:14681479
- Pitx2: (TS22, RNA in situ) PMID:14681479
- Pitx3 (paired-like homeodomain transcription factor 3): (TS22, RNA in situ) PMID:14681479
- Pkia: (TS22, RNA in situ) PMID:14681479
- Pklr: (TS22, RNA in situ) PMID:14681479
- Pkm: (TS22, RNA in situ) PMID:14681479
- Pla2g12a (phospholipase A2, group XIIA): (TS22, RNA in situ) PMID:14681479
- Pla2g7: (TS22, RNA in situ) PMID:14681479
- Plcb1: (TS22, RNA in situ) PMID:14681479
- Plcb3: (TS22, RNA in situ) PMID:14681479
- Plcb4: (TS22, RNA in situ) PMID:14681479
- Plcd1: (TS22, RNA in situ) PMID:14681479
- Plcd3: (TS22, RNA in situ) PMID:14681479
- Plch1: (TS22, RNA in situ) PMID:14681479
- Plcl2: (TS22, RNA in situ) PMID:14681479
- Plcz1: (TS22, RNA in situ) PMID:14681479
- Pld1: (TS22, RNA in situ) PMID:14681479
- Pld3: (TS22, RNA in situ) PMID:14681479
- Pln: (TS22, RNA in situ) PMID:14681479
- Plod1: (TS22, RNA in situ) PMID:14681479
- Plod3: (TS22, RNA in situ) PMID:14681479
- Plxnb1: (TS22, RNA in situ) PMID:14681479
- Plxnc1: (TS22, RNA in situ) PMID:14681479; (TS22, RNA in situ) PMID:17953485
- Pmch: (TS22, RNA in situ) PMID:14681479
- Pmel: (TS22, RNA in situ) PMID:14681479
- Pnck: (TS22, RNA in situ) PMID:14681479; (TS22, RNA in situ) PMID:17953485
- Pofut2: (TS22, RNA in situ) PMID:14681479
- Pold1: (TS22, RNA in situ) PMID:14681479
- Por: (TS22, RNA in situ) PMID:14681479
- Pou3f4: (TS22, RNA in situ) PMID:17953485; (TS22, RNA in situ) PMID:14681479
- Pparg: (TS22, RNA in situ) PMID:14681479
- Ppox: (TS22, RNA in situ) PMID:14681479
- Ppt1: (TS22, RNA in situ) PMID:14681479
- Prim2 (DNA primase, p58 subunit): (TS22, RNA in situ) PMID:14681479
- Prkar1b: (TS22, RNA in situ) PMID:14681479
- Prkcz: (TS22, RNA in situ) PMID:14681479
- Prkn: (TS22, RNA in situ) PMID:17953485; (TS22, RNA in situ) PMID:14681479
- Prodh2: (TS22, RNA in situ) PMID:14681479
- Prpf40a: (TS22, RNA in situ) PMID:14681479
- Prrx2: (TS22, RNA in situ) PMID:14681479
- Psmc3: (TS22, RNA in situ) PMID:14681479
- Ptgds: (TS22, RNA in situ) PMID:14681479
- Ptprd: (TS22, RNA in situ) PMID:14681479
- Ptprm: (TS22, RNA in situ) PMID:14681479
- Ptprt: (TS22, RNA in situ) PMID:17953485; (TS22, RNA in situ) PMID:14681479
- Ptpru: (TS22, RNA in situ) PMID:14681479
- Pvalb: (TS22, RNA in situ) PMID:14681479
- Pycr1: (TS22, RNA in situ) PMID:14681479
- Pycr2: (TS22, RNA in situ) PMID:14681479
- Qpct (glutaminyl-peptide cyclotransferase (glutaminyl cyclase)): (TS22, RNA in situ) PMID:14681479
- Qprt: (TS22, RNA in situ) PMID:14681479
- Rars1: (TS22, RNA in situ) PMID:14681479
- Rasgrf1: (TS22, RNA in situ) PMID:14681479; (TS22, RNA in situ) PMID:17953485
- Rax (retina and anterior neural fold homeobox): (TS22, RNA in situ) PMID:17953485; (TS22, RNA in situ) PMID:14681479
- Rbm11: (TS22, RNA in situ) PMID:14681479
- Rbm4: (TS22, RNA in situ) PMID:14681479
- Rcan1: (TS22, RNA in situ) PMID:14681479
- Rdh13: (TS22, RNA in situ) PMID:14681479
- Rfx7: (TS22, RNA in situ) PMID:14681479
- Rhox5: (TS22, RNA in situ) PMID:14681479
- Rnaset2a: (TS22, RNA in situ) PMID:14681479
- Rnaset2b: (TS22, RNA in situ) PMID:14681479
- Rnf128: (TS22, RNA in situ) PMID:14681479
- Rnf149 (ring finger protein 149): (TS22, RNA in situ) PMID:14681479
- Ror1: (TS22, RNA in situ) PMID:14681479
- Rora: (TS22, RNA in situ) PMID:14681479; (TS22, RNA in situ) PMID:17953485
- Rorb: (TS22, RNA in situ) PMID:17953485; (TS22, RNA in situ) PMID:14681479
- Rpn1: (TS22, RNA in situ) PMID:14681479
- Rpp14: (TS22, RNA in situ) PMID:14681479
- Rpp25: (TS22, RNA in situ) PMID:14681479
- Rrm1: (TS22, RNA in situ) PMID:14681479
- Rsph1: (TS22, RNA in situ) PMID:14681479
- Rtn2 (reticulon 2 (Z-band associated protein)): (TS22, RNA in situ) PMID:14681479
- Runx1: (TS27, knock-in reporter) PMID:12811823
- Runx2: (TS22, RNA in situ) PMID:14681479
- Runx3: (TS22, RNA in situ) PMID:14681479
- Ryk: (TS22, RNA in situ) PMID:14681479
- S100a10: (TS22, RNA in situ) PMID:14681479
- S100b: (TS22, RNA in situ) PMID:14681479
- Samd3: (TS22, RNA in situ) PMID:17953485; (TS22, RNA in situ) PMID:14681479
- Satb1 (special AT-rich sequence binding protein 1): (TS22, RNA in situ) PMID:14681479
- Sbk1: (TS22, RNA in situ) PMID:14681479
- Scaf4: (TS22, RNA in situ) PMID:14681479
- Scg2: (TS22, RNA in situ) PMID:14681479
- Sdha: (TS22, RNA in situ) PMID:14681479
- Sdhb: (TS22, RNA in situ) PMID:14681479
- Sdhc: (TS22, RNA in situ) PMID:14681479
- Sdhd: (TS22, RNA in situ) PMID:14681479
- Sem1: (TS22, RNA in situ) PMID:14681479
- Sema3c (sema domain, immunoglobulin domain (Ig), short basic domain, secreted, (semaphorin) 3C): (TS22, RNA in situ) PMID:14681479
- Sema5a: (TS22, RNA in situ) PMID:14681479
- Serpinf1 (serine (or cysteine) peptidase inhibitor, clade F, member 1): (TS22, RNA in situ) PMID:14681479
- Sfrp1: (TS22, RNA in situ) PMID:14681479
- Sfrp2: (TS22, RNA in situ) PMID:14681479
- Sgk3: (TS22, RNA in situ) PMID:14681479
- Sgms2: (TS22, RNA in situ) PMID:14681479
- Sh3bgr: (TS22, RNA in situ) PMID:14681479
- Siah1b: (TS22, RNA in situ) PMID:14681479
- Sik1: (TS22, RNA in situ) PMID:14681479
- Sim2: (TS22, RNA in situ) PMID:14681479
- Sla: (TS22, RNA in situ) PMID:17953485; (TS22, RNA in situ) PMID:14681479
- Slc12a9: (TS22, RNA in situ) PMID:14681479
- Slc16a3: (TS22, RNA in situ) PMID:14681479
- Slc22a17: (TS22, RNA in situ) PMID:14681479
- Slc25a21 (solute carrier family 25 (mitochondrial oxodicarboxylate carrier), member 21): (TS22, RNA in situ) PMID:14681479
- Slc25a3: (TS22, RNA in situ) PMID:14681479
- Slc26a2: (TS22, RNA in situ) PMID:14681479
- Slc27a1 (solute carrier family 27 (fatty acid transporter), member 1): (TS22, RNA in situ) PMID:14681479
- Slc27a3: (TS22, RNA in situ) PMID:14681479
- Slc32a1: (TS22, RNA in situ) PMID:14681479
- Slc36a2: (TS22, RNA in situ) PMID:14681479
- Slc38a10: (TS22, RNA in situ) PMID:14681479
- Slc38a7: (TS22, RNA in situ) PMID:14681479
- Slc5a3: (TS22, RNA in situ) PMID:14681479
- Slc6a1: (TS22, RNA in situ) PMID:14681479; (TS22, RNA in situ) PMID:17953485
- Slc8a1: (TS22, RNA in situ) PMID:14681479
- Slfn3: (TS22, RNA in situ) PMID:14681479
- Smim11: (TS22, RNA in situ) PMID:14681479
- Smpd1: (TS22, RNA in situ) PMID:14681479
- Smpd2: (TS22, RNA in situ) PMID:14681479
- Smpd3: (TS22, RNA in situ) PMID:14681479
- Smpx: (TS22, RNA in situ) PMID:14681479
- Snhg8 (small nucleolar RNA host gene 8): (TS22, RNA in situ) PMID:14681479
- Snw1: (TS22, RNA in situ) PMID:14681479
- Sod1: (TS22, RNA in situ) PMID:14681479
- Son: (TS22, RNA in situ) PMID:14681479
- Sost: (TS27, knock-in reporter) PMID:23994639
- Sox11: (TS22, RNA in situ) PMID:14681479
- Sox5: (TS22, RNA in situ) PMID:14681479
- Sox9: (TS22, RNA in situ) PMID:14681479
- Sp7: (TS22, RNA in situ) PMID:26969076
- Spdef: (TS22, RNA in situ) PMID:14681479
- Spi1: (TS22, RNA in situ) PMID:14681479
- Spr: (TS22, RNA in situ) PMID:14681479
- Srebf1: (TS22, RNA in situ) PMID:14681479
- Srgap3: (TS22, RNA in situ) PMID:14681479
- Srpk1: (TS22, RNA in situ) PMID:14681479
- Stil: (TS22, RNA in situ) PMID:14681479
- Stk25 (serine/threonine kinase 25 (yeast)): (TS22, RNA in situ) PMID:14681479
- Stk26: (TS22, RNA in situ) PMID:14681479
- Stmn3: (TS22, RNA in situ) PMID:14681479
- Stmn4: (TS22, RNA in situ) PMID:14681479
- Sucla2: (TS22, RNA in situ) PMID:14681479
- Suclg1: (TS22, RNA in situ) PMID:14681479
- Suclg2: (TS22, RNA in situ) PMID:14681479
- Sult2b1: (TS22, RNA in situ) PMID:14681479
- Suox: (TS22, RNA in situ) PMID:14681479
- Sv2b: (TS22, RNA in situ) PMID:14681479
- Sv2c: (TS22, RNA in situ) PMID:14681479
- Svop: (TS22, RNA in situ) PMID:14681479
- Syncrip: (TS22, RNA in situ) PMID:14681479
- Syne1: (TS22, RNA in situ) PMID:14681479
- Syne2: (TS22, RNA in situ) PMID:14681479
- Syt10: (TS22, RNA in situ) PMID:14681479
- Syt11: (TS22, RNA in situ) PMID:14681479
- Syt13: (TS22, RNA in situ) PMID:14681479
- Syt3: (TS22, RNA in situ) PMID:14681479
- Syt6: (TS22, RNA in situ) PMID:17953485; (TS22, RNA in situ) PMID:14681479
- Syt7: (TS22, RNA in situ) PMID:14681479
- Tab2: (TS22, RNA in situ) PMID:14681479
- Tacr1: (TS22, RNA in situ) PMID:14681479
- Tacr3 (tachykinin receptor 3): (TS22, RNA in situ) PMID:14681479
- Tbk1: (TS22, RNA in situ) PMID:14681479
- Tcf4: (TS22, RNA in situ) PMID:14681479
- Tcf7: (TS22, RNA in situ) PMID:14681479
- Tcf7l1: (TS22, RNA in situ) PMID:14681479
- Tecr: (TS22, RNA in situ) PMID:14681479
- Tenm1: (TS22, RNA in situ) PMID:14681479
- Tenm2: (TS22, RNA in situ) PMID:17953485; (TS22, RNA in situ) PMID:14681479
- Tesk2: (TS22, RNA in situ) PMID:14681479
- Tff1: (TS22, RNA in situ) PMID:14681479
- Tff2: (TS22, RNA in situ) PMID:14681479
- Tff3: (TS22, RNA in situ) PMID:14681479
- Tgfbr1: (TS22, RNA in situ) PMID:14681479
- Tgtp1 (T cell specific GTPase 1): (TS22, RNA in situ) PMID:14681479
- Tgtp2: (TS22, RNA in situ) PMID:14681479
- Thrsp: (TS22, RNA in situ) PMID:14681479
- Tkt: (TS22, RNA in situ) PMID:14681479
- Tle3: (TS22, RNA in situ) PMID:14681479
- Tm7sf3: (TS22, RNA in situ) PMID:14681479
- Tmeff1: (TS22, RNA in situ) PMID:14681479
- Tmem176b: (TS22, RNA in situ) PMID:14681479
- Tmod3: (TS22, RNA in situ) PMID:14681479
- Tmpo: (TS22, RNA in situ) PMID:14681479
- Tnni3: (TS22, RNA in situ) PMID:14681479
- Tnrc6a (trinucleotide repeat containing 6a): (TS22, RNA in situ) PMID:14681479
- Tpi1: (TS22, RNA in situ) PMID:14681479
- Trhr: (TS22, RNA in situ) PMID:14681479
- Trib2: (TS22, RNA in situ) PMID:14681479
- Trim25: (TS22, RNA in situ) PMID:14681479
- Trim9: (TS22, RNA in situ) PMID:17953485; (TS22, RNA in situ) PMID:14681479
- Trp53bp2: (TS22, RNA in situ) PMID:14681479
- Trp53inp1: (TS22, RNA in situ) PMID:14681479
- Tsc22d1: (TS22, RNA in situ) PMID:14681479
- Tspo (translocator protein): (TS22, RNA in situ) PMID:14681479
- Tst: (TS22, RNA in situ) PMID:14681479
- Ttyh1: (TS22, RNA in situ) PMID:14681479; (TS22, RNA in situ) PMID:17953485
- Tubb4a: (TS22, RNA in situ) PMID:14681479
- Twf1: (TS22, RNA in situ) PMID:14681479
- Twf2: (TS22, RNA in situ) PMID:14681479
- Ube2g2: (TS22, RNA in situ) PMID:14681479
- Ube2k: (TS22, RNA in situ) PMID:14681479
- Ube3b: (TS22, RNA in situ) PMID:14681479
- Ube3c: (TS22, RNA in situ) PMID:14681479
- Ube4b (ubiquitination factor E4B): (TS22, RNA in situ) PMID:14681479
- Ugdh: (TS22, RNA in situ) PMID:14681479
- Uncx: (TS22, RNA in situ) PMID:14681479
- Uox: (TS22, RNA in situ) PMID:14681479
- Uqcrc1 (ubiquinol-cytochrome c reductase core protein 1): (TS22, RNA in situ) PMID:14681479
- Uros: (TS22, RNA in situ) PMID:14681479
- Usp16 (ubiquitin specific peptidase 16): (TS22, RNA in situ) PMID:14681479
- Vamp2 (vesicle-associated membrane protein 2): (TS22, RNA in situ) PMID:14681479
- Vasn: (TS22, knock-in reporter) PMID:22426063; (TS23, knock-in reporter) PMID:22426063
- Vdac2: (TS22, RNA in situ) PMID:14681479
- Vdr: (TS22, RNA in situ) PMID:14681479
- Vim: (TS22, RNA in situ) PMID:14681479
- Vip: (TS22, RNA in situ) PMID:14681479
- Vipr2: (TS22, RNA in situ) PMID:14681479
- Vldlr: (TS22, RNA in situ) PMID:14681479
- Wars2: (TS22, RNA in situ) PMID:14681479
- Wif1: (TS22, RNA in situ) PMID:14681479
- Wnt10b: (TS22, RNA in situ) PMID:14681479
- Wnt11: (TS22, RNA in situ) PMID:14681479
- Wnt2b (wingless-type MMTV integration siteWNT): (TS22, RNA in situ) PMID:14681479; (TS22, RNA in situ) PMID:17953485
- Wnt6: (TS22, RNA in situ) PMID:14681479
- Wnt7b: (TS22, RNA in situ) PMID:17953485; (TS22, RNA in situ) PMID:14681479
- Wnt8a: (TS22, RNA in situ) PMID:14681479
- Wnt9a: (TS22, RNA in situ) PMID:14681479
- Wt1: (TS22, RNA in situ) PMID:14681479
- Yars1: (TS22, RNA in situ) PMID:14681479
- Ywhae: (TS22, RNA in situ) PMID:14681479
- Ywhag: (TS22, RNA in situ) PMID:14681479
- Ywhah: (TS22, RNA in situ) PMID:14681479
- Zbtb16: (TS22, RNA in situ) PMID:14681479
- Zbtb18: (TS22, RNA in situ) PMID:14681479
- Zbtb20: (TS22, RNA in situ) PMID:17953485; (TS22, RNA in situ) PMID:14681479
- Zfand5: (TS22, RNA in situ) PMID:14681479
- Zfp788: (TS22, RNA in situ) PMID:14681479

Identifier: EMAPA:32729
Parent terms: part of skeleton
Child terms with annotated genes: limb skeleton (1255); girdle bone (580); limb bone (1250)
